Organism: Homo sapiens
Source: Harmonizome dataset TISSUES Text-mining Tissue Protein Expression Evidence Scores
Set type: tissue
Association: protein-tissue associations from automated text-mining of biomedical literature
Measurement: association by text-mining

Genes (15):
COPE, ALG1, LORICRIN, IVL, RRM1, SHMT1, CDIPT, RBP4, HAND1, TUBA1A, F2, GLUL, ACTB, ACTG1, MGAM

Gene list: exocuticle
The outer layer of the procuticle of certain crustaceans and arthropods, which contains cuticulin, chitin, and phenolic substances that are oxidized to produce the dark pigment of the cuticle; The hard and usually darkened layer of the cuticle lying between the endocuticle and epicuticle. (BRENDA Tissue and Enzyme Source Ontology, BTO_0001602)
